Organism: Homo sapiens
Source: DrugCentral

Targets (5):
- DRD1 (dopamine receptor D1): agonist; pKi 5.6; gpcr
- DRD2 (dopamine receptor D2): agonist; mechanism of action; pKi 10.22; gpcr
- DRD3 (dopamine receptor D3): agonist; pKi 8.4; gpcr
- DRD4 (dopamine receptor D4): agonist; pKi 7.26; gpcr
- DRD5 (dopamine receptor D5): agonist; pKi 6; gpcr

Compound: rotigotine
